# Meckel syndrome 9

Organism: Rattus norvegicus
Source: Alliance of Genome Resources disease annotations
Evidence codes: IEA electronic annotation

A Meckel syndrome that has material basis in compound heterozygous mutation in the B9D1 gene on chromosome 17p11.2.

Associated genes (1):
- B9d1 (B9 domain containing 1): implicated via orthology, IEA based on B9D1 (Hsa)

Identifier: DOID:0061294
Synonyms: Meckel Syndrome, Type 9; MKS9
Parent terms: is a autosomal recessive disease; is a Meckel syndrome
